Set: GOCC_PWP2P_CONTAINING_SUBCOMPLEX_OF_90S_PRERIBOSOME
Species: Homo sapiens
Database: MSigDB 2026.2.Hs, GO cellular component
Description: Pwp2p-containing subcomplex of 90S preribosome
Exact source: GO:0034388

Members (6):
PWP2, TBL3, UTP18, UTP6, WDR3, WDR36
